# cellular response to radiation (GO:0071478)

Organism: Homo sapiens
Source: miEAA, GO Annotations indirect mature

microRNAs (2):
- hsa-miR-30c-5p
- hsa-miR-25-3p
